BBSome
Gallus gallus, Gene Ontology annotations

A ciliary protein complex involved in cilium biogenesis. It consists of at least seven Bardet-Biedl syndrome (BBS) proteins and BBIP10. It moves in association with IFT trains through cilia (likely as an IFT-A/B adaptor or cargo), and is required for the integrity of IFT-A and IFT-B.

Identifier: GO:0034464
Synonyms: Bardet-Biedl syndrome complex
Parent terms: is a protein-containing complex; part of cilium
Aspect: cellular component
Evidence codes: IBA biological aspect of ancestor; IEA electronic annotation

Genes annotated directly (2):
- BBS7 (Bardet-Biedl syndrome 7): part of, IEA; IBA
- BBS5 (Bardet-Biedl syndrome 5): part of, IEA; IBA

Genes annotated directly: part of, IEA (5):
BBIP1, BBS2, BBS4, BBS9, TTC8
